thyroid hormone catabolic process
Xenopus tropicalis, Gene Ontology annotations

The chemical reactions and pathways resulting in the breakdown of any of the compounds secreted by the thyroid gland, largely thyroxine and triiodothyronine.

Identifier: GO:0042404
Synonyms: thyroid hormone breakdown; thyroid hormone catabolism; thyroid hormone degradation
Parent terms: is a phenol-containing compound catabolic process; is a modified amino acid catabolic process; is a thyroid hormone metabolic process; is a hormone catabolic process
Aspect: biological process
Evidence codes: IEA electronic annotation

Genes annotated directly (2):
- dio3 (deiodinase, iodothyronine, type 3): acts upstream of or within, IEA
- dio1 (deiodinase, iodothyronine type 1): acts upstream of or within, IEA
